# ATP-dependent helicase activity (GO:0008026)

Organism: Danio rerio
Source: FishEnrichr library GO Molecular Function 2018
Set type: genes annotated to a Gene Ontology molecular function

Genes (18):
- brip1 (BRCA1 interacting DNA helicase 1)
- ddx11 (DEAD/H-box helicase 11)
- dhx30 (DExH-box helicase 30)
- dhx36 (DEAH-box helicase 36)
- dhx9 (DExH-box helicase 9)
- ercc2 (ERCC excision repair 2, TFIIH core complex helicase subunit)
- ercc3 (ERCC excision repair 3, TFIIH core complex helicase subunit)
- mtrex (Mtr4 exosome RNA helicase)
- nbn (nibrin)
- rad50 (RAD50 homolog, double strand break repair protein)
- rtel1 (regulator of telomere elongation helicase 1)
- ruvbl1 (RuvB-like AAA ATPase 1)
- ruvbl2 (RuvB-like AAA ATPase 2)
- sec63 (SEC63 homolog, protein translocation regulator)
- skic2 (SKI2 subunit of superkiller complex)
- snrnp200 (small nuclear ribonucleoprotein 200 (U5))
- supv3l1 (SUV3-like helicase)
- upf1 (UPF1 RNA helicase and ATPase)
